PMC6547541-13059 2019 1713 MOESM2 ESM.xlsx-Eig DN-Unnamed 37
Homo sapiens, Enrichr library Rummagene signatures

Study: PMC6547541
Set type: gene sets mined from supplementary tables of open-access papers
Resource: https://rummagene.com/

Labelled down (125):
EGFR, EIF2AK3, F2RL1, GALNT7, GPRC5C, HCFC1, HDAC11, HPD, IDE, ITGA6, ITPRID2, JUN, KCNQ1, KIF1C, KLF4, KLF6, LAMP3, LGR4, LMO4, LRRK1, LRRN1, LTF, LYN, MERTK, MET,
METRNL, MGLL, MICA, MICALL1, MICB, MLEC, MMP14, MOCOS, MTR, MUC1, MYBBP1A, MYO1C, NDOR1, NEDD4, NEDD4L, NINJ1, NPAS2, NR5A2, OGFRL1, ORAI1, OSMR, OTC, OVOL1, PIEZO1, PLA2G10,
PLA2G1B, PMEL, POLD1, POLD4, PPARD, PROX1, PSMB10, RAB11FIP4, RAB27B, RAF1, RASGRP3, RBPJ, REEP6, RELB, RETSAT, RHOD, RHOU, RIMS3, RIPK3, RPS6KB2, RTN4R, SAMHD1, SAV1, SECTM1, SEMA4G,
SGK1, SHANK2, SLC16A7, SLC22A23, SLC25A37, SLC9A1, SMAD1, SMAD6, SMARCD1, SMARCD2, SMO, SP110, SPRY1, SPTBN5, SRPK1, TARBP2, TBC1D16, TC2N, TCEA3, TCF3, TCIRG1, TK1, TLR3, TMC7, TMEM102,
TMEM97, TMPRSS2, TNFRSF10A, TNFRSF10B, TNFRSF10C, TNFRSF10D, TP53I11, TPD52L1, TPST2, TRAF4, TRPM4, TSKU, TST, TTC7A, UBA7, UGT1A6, VTN, WDR77, WWC1, YAP1, ZFHX3, ZFP36L1, ZNF598, ZNF704, ZYX
